GO term: regulation of Arp2/3 complex-mediated actin nucleation
Species: Canis lupus familiaris
Database: Gene Ontology annotations
Description: Any process that modulates the frequency, rate or extent of actin nucleation mediated by the Arp2/3 complex and interacting proteins.
Identifier: GO:0034315
Parent terms: is a regulation of actin nucleation
Regulates: regulates Arp2/3 complex-mediated actin nucleation
Child terms with annotated genes: negative regulation of Arp2/3 complex-mediated actin nucleation (4); positive regulation of Arp2/3 complex-mediated actin nucleation (5)
Aspect: biological process
Evidence codes: IBA biological aspect of ancestor; IEA electronic annotation

Genes annotated directly (2):
- CARMIL1 (capping protein regulator and myosin 1 linker 1): involved in, IBA; IEA
- PICK1 (protein interacting with PRKCA 1): involved in, IBA; IEA

Genes annotated directly: involved in, IEA (5):
AP1AR CARMIL3 ARFIP2 ARFIP1 CARMIL2

Further genes annotated to more specific terms (9):
DNAI3, FCHSD2, GMFB, GMFG, HIP1R, NCKAP1, WASF1, WASF2, WASF3
